Relations of Homo sapiens SPEF2 in curated interaction databases, through Pathway Commons

SPEF2 interacts with APOA1 (IntAct/BioGRID) [PMID 15174051]; CLU (IntAct) [PMID 31413325]; DDX39A (BioGRID) [PMID 32393512]; DISC1 (IntAct) [PMID 31413325]; H2BC14 (IntAct/BioGRID) [PMID 30021884]; IGHA1 (IntAct) [PMID 15174051]; KATNAL1 (IntAct) [PMID 26929214]; MTDH (BioGRID) [PMID 22199357]; MYCBP (BioGRID) [PMID 33961781]; MYH9 (IntAct/BioGRID) [PMID 30021884]; PRKN (BioGRID) [PMID 35256949]; TSC22D2 (BioGRID) [PMID 27337956]; VIM (IntAct/BioGRID) [PMID 30021884].
SPEF2 is in a complex with BAZ1B (CORUM) [PMID 16603771]; DDX21 (CORUM) [PMID 16603771]; DEK (CORUM) [PMID 16603771]; ERCC6 (CORUM) [PMID 16603771]; MYBBP1A (CORUM) [PMID 16603771]; MYO1C (CORUM) [PMID 16603771]; SF3B1 (CORUM) [PMID 16603771]; SMARCA5 (CORUM) [PMID 16603771].